SEPANTRONIUM
Homo sapiens, Probes & Drugs

Targets (6):
- ILF3 (interleukin enhancer binding factor 3): biochemical pActivity 6.24
- REP: biochemical pActivity 4.87
- RIPK2 (receptor interacting serine/threonine kinase 2): biochemical pActivity 8.7
- BIRC5 (baculoviral IAP repeat containing 5): cellular pActivity 8.23
- SP1 (Sp1 transcription factor): cellular pActivity 8.1
- PAK1 (p21 (RAC1) activated kinase 1): cellular pActivity 6.3
